Organism: Mus musculus
Source: miEAA, GO Annotations indirect mature

microRNAs (9):
- mmu-miR-122-5p
- mmu-miR-1904
- mmu-miR-466b-5p
- mmu-miR-466c-5p
- mmu-miR-466o-5p
- mmu-miR-511-3p
- mmu-miR-544-3p
- mmu-miR-568
- mmu-miR-876-5p

microRNA set: positive regulation of ferrous iron binding (GO:1904434)
